Organism: Homo sapiens
Source: Enrichr library BioPlex 2017
Set type: proteins that physically interact with the named protein or belong to its complex
Resource: http://bioplex.hms.harvard.edu/

Genes (14):
RFPL2, LHX6, SCPEP1, HSPB9, GDF10, SKP2, AMMECR1, PAPLN, SUN1, FSCN2, ZBED8, PLA2G10, RASL10B, OLFM2

Set: ZNF507
